Organism: Macaca mulatta
Source: Gene Ontology annotations
Aspect: biological process
Evidence codes: IEA electronic annotation

Genes annotated directly (1):
- HSPA8 (heat shock protein family A (Hsp70) member 8): involved in, IEA

Further genes annotated to more specific terms (113):
ADD1 ADD2 ADD3 AP3S2 APC APC2 APOE ARAP1 ARFGEF1 ARHGAP28 ARHGAP6 ARHGEF18 ARHGEF2 ARPIN ATXN7 AVIL BMERB1 C15orf38 CAMSAP1 CAMSAP2 CAMSAP3 CAPG CAPZA1 CAPZA2 CAPZA3
CAPZB CAV3 CDH5 CERS5 CGNL1 CIB1 CKAP2 CLASP1 CLASP2 CLIP3 CLU CORO1A CORO1B CRYAB CTNNA2 CYRIB DLC1 DNAI3 EPS8 F11R FLII GAS2L1 GAS2L2 GSN HDGFL3
HIP1 HIP1R INPP5J INPP5K KANK1 KANK2 KANK3 KANK4 KATNB1 LDLR LMOD1 LMOD2 LMOD3 LOC695267 MAP2 MAP4 MAPRE1 MAPT MYADM MYOC NAV3 OMA1 PAK2 PFDN1 PFDN2
PFDN4 PFDN5 PFDN6 PFN1 PHLDB2 PIK3CA PIK3R1 PLEKHH2 PRKCD PRKN RAB40B RHPN1 RHPN2 SCIN SLIT2 SNCA SSH1 SSH2 SSH3 STMN2 SWAP70 TAOK1 TBCD TLR9 TMOD1
TMOD2 TMOD3 TMOD4 TPX2 TREM2 TTBK2 TUBB4A TWF1 TWF2 VIL1 VILL WAS WASF2

GO term: negative regulation of supramolecular fiber organization
Any process that stops, prevents or reduces the frequency, rate or extent of fibril organization.
Identifier: GO:1902904
Parent terms: is a negative regulation of cellular component organization; is a regulation of supramolecular fiber organization
Regulates: negatively regulates supramolecular fiber organization
Child terms with annotated genes: negative regulation of microtubule depolymerization (24); negative regulation of actin filament depolymerization (29); negative regulation of actin filament polymerization (40); negative regulation of microtubule polymerization (8); negative regulation of actin filament bundle assembly (22); negative regulation of actin nucleation (8); negative regulation of sarcomere organization (1); negative regulation of amyloid fibril formation (10)
